Gene set: PMC6097700-pgen.1007515.s007.xlsx-S1 Table-S1 Table SATB2 NuRD Gene-Set List SATB2
Species: Homo sapiens
Database: Enrichr library Rummagene transcription factors
Study: PMC6097700
Set type: gene sets mined from supplementary tables of open-access papers
Resource: https://rummagene.com/

Genes (123):
- ADNP2 (ADNP homeobox 2)
- ALCAM (activated leukocyte cell adhesion molecule)
- APBA1 (amyloid beta precursor protein binding family A member 1)
- ATF4 (activating transcription factor 4)
- ATP1A1 (ATPase Na+/K+ transporting subunit alpha 1)
- AUTS2 (activator of transcription and developmental regulator AUTS2)
- BCL11B (BCL11 transcription factor B)
- BCL6 (BCL6 transcription repressor)
- BHLHE22 (basic helix-loop-helix family member e22)
- BHLHE40 (basic helix-loop-helix family member e40)
- CACNA2D1 (calcium voltage-gated channel auxiliary subunit alpha2delta 1)
- CADM1 (cell adhesion molecule 1)
- CDH10 (cadherin 10)
- CDH11 (cadherin 11)
- CDH13 (cadherin 13)
- CDH6 (cadherin 6)
- CDH7 (cadherin 7)
- CHD3 (chromodomain helicase DNA binding protein 3)
- CHD4 (chromodomain helicase DNA binding protein 4)
- CHRNA4 (cholinergic receptor nicotinic alpha 4 subunit)
- CLU (clusterin)
- CNTN6 (contactin 6)
- CPNE2 (copine 2)
- CRTAC1 (cartilage acidic protein 1)
- CRYM (crystallin mu)
- CUX1 (cut like homeobox 1)
- CUX2 (cut like homeobox 2)
- CYP26B1 (cytochrome P450 family 26 subfamily B member 1)
- DCC (DCC netrin 1 receptor)
- DKK3 (dickkopf Wnt signaling pathway inhibitor 3)
- DNER (delta/notch like EGF repeat containing)
- DOC2B (double C2 domain beta)
- DTX4 (deltex E3 ubiquitin ligase 4)
- EFNB2 (ephrin B2)
- EFNB3 (ephrin B3)
- EPHA4 (EPH receptor A4)
- EPHA5 (EPH receptor A5)
- EPHA7 (EPH receptor A7)
- EPHB1 (EPH receptor B1)
- EPHB6 (EPH receptor B6)
- FEZF2 (FEZ family zinc finger 2)
- FOSL2 (FOS like 2, AP-1 transcription factor subunit)
- FOXP2 (forkhead box P2)
- GATAD2A (GATA zinc finger domain containing 2A)
- GATAD2B (GATA zinc finger domain containing 2B)
- GDA (guanine deaminase)
- GLRA2 (glycine receptor alpha 2)
- GLS (glutaminase)
- GRB14 (growth factor receptor bound protein 14)
- GRIA3 (glutamate ionotropic receptor AMPA type subunit 3)
- GRIK2 (glutamate ionotropic receptor kainate type subunit 2)
- GRIN3A (glutamate ionotropic receptor NMDA type subunit 3A)
- GRM2 (glutamate metabotropic receptor 2)
- GRM3 (glutamate metabotropic receptor 3)
- GRM5 (glutamate metabotropic receptor 5)
- HDAC1 (histone deacetylase 1)
- HDAC2 (histone deacetylase 2)
- HIVEP2 (HIVEP zinc finger 2)
- KCNAB1 (potassium voltage-gated channel subfamily A regulatory beta subunit 1)
- KCTD12 (potassium channel tetramerization domain containing 12)
- KIT (KIT proto-oncogene, receptor tyrosine kinase)
- LDB2 (LIM domain binding 2)
- LHX2 (LIM homeobox 2)
- LIX1 (limb and CNS expressed 1)
- LMO4 (LIM domain only 4)
- LRRTM1 (leucine rich repeat transmembrane neuronal 1)
- LYPD1 (LY6/PLAUR domain containing 1)
- MBD2 (methyl-CpG binding domain protein 2)
- MBD3 (methyl-CpG binding domain protein 3)
- MDGA1 (MAM domain containing glycosylphosphatidylinositol anchor 1)
- MEF2C (myocyte enhancer factor 2C)
- MGST3 (microsomal glutathione S-transferase 3)
- MTA1 (metastasis associated 1)
- MTA2 (metastasis associated 1 family member 2)
- MTA3 (metastasis associated 1 family member 3)
- NECTIN3 (nectin cell adhesion molecule 3)
- NFE2L3 (NFE2 like bZIP transcription factor 3)
- NFIA (nuclear factor I A)
- NPY (neuropeptide Y)
- NR4A3 (nuclear receptor subfamily 4 group A member 3)
- NRP1 (neuropilin 1)
- NTNG1 (netrin G1)
- NTNG2 (netrin G2)
- OTX1 (orthodenticle homeobox 1)
- PCDH8 (protocadherin 8)
- PDZD2 (PDZ domain containing 2)
- PEX5L (peroxisomal biogenesis factor 5 like)
- PLXND1 (plexin D1)
- PPP1R1B (protein phosphatase 1 regulatory inhibitor subunit 1B)
- PTN (pleiotrophin)
- PTP4A1 (protein tyrosine phosphatase 4A1)
- PTPRU (protein tyrosine phosphatase receptor type U)
- RBBP4 (RB binding protein 4, chromatin remodeling factor)
- RBBP7 (RB binding protein 7, chromatin remodeling factor)
- RELN (reelin)
- ROBO1 (roundabout guidance receptor 1)
- RORB (RAR related orphan receptor B)
- S100A10 (S100 calcium binding protein A10)
- SATB2 (SATB homeobox 2)
- SCG2 (secretogranin II)
- SEMA3C (semaphorin 3C)
- SEMA6D (semaphorin 6D)
- SEMA7A (semaphorin 7A (JohnMiltonHagen blood group))
- SFRP2 (secreted frizzled related protein 2)
- SKI (SKI proto-oncogene)
- SLC16A2 (solute carrier family 16 member 2)
- SLC32A1 (solute carrier family 32 member 1)
- SLIT3 (slit guidance ligand 3)
- SOX5 (SRY-box transcription factor 5)
- SSTR2 (somatostatin receptor 2)
- TBR1 (T-box brain transcription factor 1)
- TENM1 (teneurin transmembrane protein 1)
- TGFBR1 (transforming growth factor beta receptor 1)
- TLE4 (TLE family member 4, transcriptional corepressor)
- TMED3 (transmembrane p24 trafficking protein 3)
- TMEM163 (transmembrane protein 163)
- TOX (thymocyte selection associated high mobility group box)
- TRPC4 (transient receptor potential cation channel subfamily C member 4)
- UNC5C (unc-5 netrin receptor C)
- VAT1L (vesicle amine transport 1 like)
- WNT7B (Wnt family member 7B)
- ZDHHC2 (zDHHC palmitoyltransferase 2)
- ZNF462 (zinc finger protein 462)
